# hereditary systemic amyloidosis 1

Organism: Mus musculus
Source: Alliance of Genome Resources disease annotations
Evidence codes: IEA electronic annotation; TAS traceable author statement

An amyloidosis that is characterized by a loss of sensation in the extremities, cardiomyopathy, nephropathy, vitreous opacities, and CNS amyloidosis resulting from abnormal deposits of amyloid protein in the body's organs and tissues and has material basis in autosomal dominant inheritance of mutations in the TTR gene.

Associated genes (1):
- Ttr (transthyretin): implicated, TAS (Tg(TTR)#Jbux) PMID:11310831; TAS (Ttr<tm1.1Smoc>) PMID:29360446 | implicated via orthology, IEA based on TTR (Hsa)

Identifier: DOID:0050638
Synonyms: amyloidogenic transthyretin amyloidosis; ATTR amyloidosis; ATTRm amyloidosis; Corino de Andrade's disease; familial transthyretin amyloidosis; familial transthyretin cardiac amyloidosis
Parent terms: is a autosomal dominant disease; is a heart disease; is a Familial Amyloid Polyneuropathies
